GO term: preribosome, large subunit precursor
Species: Bos taurus
Database: Gene Ontology annotations
Description: A preribosomal complex consisting of 27SA, 27SB, and/or 7S pre-rRNA, 5S rRNA, ribosomal proteins including late-associating large subunit proteins, and associated proteins; a precursor of the eukaryotic cytoplasmic large ribosomal subunit.
Identifier: GO:0030687
Parent terms: is a preribosome
Child terms with annotated genes: Noc1p-Noc2p complex (1); Noc2p-Noc3p complex (1)
Aspect: cellular component
Evidence codes: IBA biological aspect of ancestor; IEA electronic annotation; ISS sequence or structural similarity

Genes annotated directly (3):
- BOP1 (BOP1 ribosomal biogenesis factor): part of, IEA
- PES1 (pescadillo ribosomal biogenesis factor 1): part of, IEA
- WDR12 (WD repeat domain 12): part of, IEA; ISS; IBA

Genes annotated directly: part of, IBA (10):
DDX54, EBNA1BP2, FTSJ3, MAK16, MRTO4, NSA2, RPF1, RRS1, WDR74, ZNF622

Further genes annotated to more specific terms (1):
NOC2L
